# lipase activity

Organism: Arabidopsis thaliana
Source: Gene Ontology annotations
Aspect: molecular function
Evidence codes: IBA biological aspect of ancestor; IDA direct assay; IEA electronic annotation; ISS sequence or structural similarity

Catalysis of the hydrolysis of a lipid.

Genes annotated directly (22):
- AT1G23240 (Caleosin-related family protein): enables, ISS PMID:11431566
- AT1G33270 (Acyl transferase/acyl hydrolase/lysophospholipase superfamily protein): enables, IDA PMID:37006186
- AT3G26430 (GDSL-like Lipase/Acylhydrolase superfamily protein): enables, IDA PMID:23430565
- AT4G13550 (putative triglyceride lipase): enables, IDA PMID:29967047; IBA
- AT4G20670 (cysteine-rich repeat secretory-like protein): enables, ISS PMID:11431566
- AT4G24160 (alpha/beta-Hydrolases superfamily protein): enables, IDA PMID:19700561
- AT5G24210 (alpha/beta-Hydrolases superfamily protein): enables, IDA PMID:12913177
- EDS1 (alpha/beta-Hydrolases superfamily protein): enables, ISS PMID:10077677
- EXL4: enables, IEA; ISS PMID:11431566
- EXL6: enables, IEA; ISS PMID:11431566
- GLIP1 (GDSL lipase 1): enables, IDA PMID:16126835; IEA; IBA; ISS PMID:16126835
- GLIP2 (GDSL-motif lipase 2): enables, IDA PMID:19146828; IEA; IBA; ISS PMID:16126835
- GLIP3 (GDSL-motif lipase 3): enables, IEA; IBA; ISS PMID:16126835
- GLIP4 (GDSL-motif lipase 4): enables, IEA; IBA; ISS PMID:16126835
- GLIP5 (GDSL-motif lipase 5): enables, IBA; ISS PMID:16126835
- GLIP6 (GDSL-motif lipase/hydrolase 6): enables, ISS PMID:16126835
- GLIP7 (GDSL-motif lipase 7): enables, ISS PMID:16126835
- MPL1 (Myzus persicae-induced lipase 1): enables, IDA PMID:21105927; IBA
- PAD4 (alpha/beta-Hydrolases superfamily protein): enables, ISS PMID:10557364
- PLA2A (phospholipase A 2A): enables, IDA PMID:16297072; IEA
- PLP6 (PATATIN-like protein 6): enables, IDA PMID:32859754
- SAG101 (senescence-associated gene 101): enables, IDA PMID:11971136; IBA

Genes annotated directly: enables, IBA (22):
- AT1G73750 (alpha/beta hydrolase family protein)
- AT5G16120 (alpha/beta-Hydrolases superfamily protein)
- AT5G14980 (alpha/beta-Hydrolases superfamily protein)
- AT1G11090 (alpha/beta-Hydrolases superfamily protein)
- AT2G39410 (alpha/beta-Hydrolases superfamily protein)
- AT5G67050 (alpha/beta-Hydrolases superfamily protein)
- AT1G77420 (alpha/beta-Hydrolases superfamily protein)
- LIP1
- LysoPL2 (lysophospholipase 2)
- AT5G11650 (alpha/beta-Hydrolases superfamily protein)
- AT1G56630 (alpha/beta-Hydrolases superfamily protein)
- AT2G39400 (alpha/beta-Hydrolases superfamily protein)
- AT4G25770 (alpha/beta-Hydrolases superfamily protein)
- AT3G14360 (alpha/beta-Hydrolases superfamily protein)
- AT2G42690 (alpha/beta-Hydrolases superfamily protein)
- AT5G42930 (alpha/beta-Hydrolases superfamily protein)
- AT1G06250 (alpha/beta-Hydrolases superfamily protein)
- AT3G55190 (alpha/beta-Hydrolases superfamily protein)
- AT3G55180 (alpha/beta-Hydrolases superfamily protein)
- TLL1 (triacylglycerol lipase-like 1)
- AT2G47630 (alpha/beta-Hydrolases superfamily protein)
- AT2G31100 (alpha/beta-Hydrolases superfamily protein)

Genes annotated directly: enables, IEA (27):
AT1G20120, AT1G20130, AT1G20132, AT1G20135, AT1G23500, AT1G53970, AT1G58525, AT1G58725, AT1G59030, AT1G59406, AT1G71250, AT1G73610, AT1G75880, AT1G75890, AT1G75900, AT1G75920, AT3G11620, AT3G14820, AT3G43550, AT3G43570, AT5G03810, AT5G03820, AT5G55050, AT5G63170, PLP1,
PLP4, PLP5

Shown not to apply (1):
- MVP1 (GDSL-like Lipase/Acylhydrolase superfamily protein): enables, IBA

Further genes annotated to more specific terms (61):
- SGR2 (shoot gravitropism 2 (SGR2))
- PLA2-BETA (phospholipase A2-beta)
- PLC8 (phosphatidylinositol-speciwc phospholipase C8)
- AT4G10030 (alpha/beta-Hydrolases superfamily protein)
- PLA2-DELTA (Phospholipase A2 family protein)
- AT2G39420 (alpha/beta-Hydrolases superfamily protein)
- pPLAIIIbeta (patatin-like protein 6)
- AT2G31690 (alpha/beta-Hydrolases superfamily protein)
- PLDALPHA2 (phospholipase D alpha 2)
- NPC2 (non-specific phospholipase C2)
- AT2G30550 (alpha/beta-Hydrolases superfamily protein)
- PLDBETA2 (phospholipase D beta 2)
- PLC9 (phosphatidylinositol-speciwc phospholipase C9)
- AT1G61850 (phospholipase A I-like protein)
- AT1G02660 (alpha/beta-Hydrolases superfamily protein)
- PLC1 (phospholipase C1)
- SDP1-LIKE (sugar-dependent 1-like protein)
- PLA-I{gamma}1 (alpha/beta-Hydrolases superfamily protein)
- DGL (alpha/beta-Hydrolases superfamily protein)
- LCAT3 (lecithin:cholesterol acyltransferase 3)
- AT5G49950 (alpha/beta-Hydrolases superfamily protein)
- AT1G51440 (alpha/beta-Hydrolases superfamily protein)
- DSEL (alpha/beta-Hydrolases superfamily protein)
- PLDALPHA3 (phospholipase D alpha 3)
- AT3G62590 (alpha/beta-Hydrolases superfamily protein)
- PLDBETA1 (phospholipase D beta 1)
- PLDGAMMA1 (phospholipase D gamma 1)
- DAD1 (alpha/beta-Hydrolases superfamily protein)
- PLDP2 (phospholipase D P2)
- NPC5 (non-specific phospholipase C5)
- PLDDELTA (phospholipase D delta)
- PLDGAMMA3 (phospholipase D gamma 3)
- DLAH (alpha/beta-Hydrolases superfamily protein)
- PLDP1 (phospholipase D P1)
- AT3G55940 (Phosphoinositide-specific phospholipase C family protein)
- AT3G50790 (esterase/lipase/thioesterase family protein)
- PLP8 (PATATIN-like protein 8)
- NPC6 (non-specific phospholipase C6)
- SDP1 (Patatin-like phospholipase family protein)
- AT1G18360 (alpha/beta-Hydrolases superfamily protein)
- PLDGAMMA2 (phospholipase D gamma 2)
- AT5G43590 (Acyl transferase/acyl hydrolase/lysophospholipase superfamily protein)
- AT2G40116 (Phosphoinositide-specific phospholipase C family protein)
- PLA-I{beta]2 (alpha/beta-Hydrolases superfamily protein)
- PLA2-GAMMA (Phospholipase A2 family protein)
- AT4G22305 (alpha/beta-Hydrolases superfamily protein)
- PLC4 (phosphatidylinositol-speciwc phospholipase C4)
- AT4G29070 (Phospholipase A2 family protein)
- NPC1 (non-specific phospholipase C1)
- AT3G61680 (alpha/beta-Hydrolases superfamily protein)
- NPC4 (non-specific phospholipase C4)
- AT5G19290 (alpha/beta-Hydrolases superfamily protein)
- PLDEPSILON (phospholipase D alpha 4)
- PLA2-ALPHA (Phospholipase A2 family protein)
- AT4G19860 (alpha/beta-Hydrolases superfamily protein)
- AT5G38360 (alpha/beta-Hydrolases superfamily protein)
- AT1G73480 (alpha/beta-Hydrolases superfamily protein)
- AT1G34340 (alpha/beta-Hydrolases superfamily protein)
- PLDALPHA1 (phospholipase D alpha 1)
- PLC5 (phosphatidylinositol-speciwc phospholipase C5)
- PLC2 (phospholipase C 2)

Identifier: GO:0016298
Parent terms: is a hydrolase activity, acting on ester bonds
Child terms with annotated genes: triacylglycerol lipase activity (14); monoacylglycerol lipase activity (22); galactolipase activity (12); diacylglycerol lipase activity (1); phospholipase activity (62)
